Disease: isolated growth hormone deficiency type IB
Species: Caenorhabditis elegans
Database: Alliance of Genome Resources disease annotations
Description: An isolated growth hormone deficiency characterized by autosomal recessive inheritance of low but detectable levels of GH, short stature, significantly retarded bone age, and a positive response and immunologic tolerance to growth hormone therapy that has material basis in mutation in the GH1 or GHRHR genes on chromosomes 17q23.3 and 7p14.3, respectively.
Identifier: DOID:0060874
Synonyms: congenital IGHD type IB; congenital isolated GH deficiency type IB; congenital isolated growth hormone deficiency type IB; dwarfism of Sindh; GHRHR-RELATED CONDITION; GHRHR-RELATED DISORDERS
Parent terms: is a isolated growth hormone deficiency; is a pituitary gland disease
Evidence codes: IEA electronic annotation

Associated genes (1):
- dhrr-1 (G_PROTEIN_RECEP_F2_4 domain-containing protein): implicated via orthology, IEA based on GHRHR (Hsa)
